Organism: Mus musculus
Source: Enrichr library MGI Mammalian Phenotype 2017
Set type: genes associated with a phenotype

Genes (18):
- Acp5 (acid phosphatase 5, tartrate resistant)
- Cdkn1c (cyclin dependent kinase inhibitor 1C)
- Chst11 (carbohydrate sulfotransferase 11)
- Cnn1 (calponin 1)
- Col2a1 (collagen, type II, alpha 1)
- Dmp1 (dentin matrix protein 1)
- Fgfr3 (fibroblast growth factor receptor 3)
- Gusb (glucuronidase, beta)
- Hspg2 (perlecan (heparan sulfate proteoglycan 2))
- Phex (phosphate regulating endopeptidase homolog, X-linked)
- Prickle1 (prickle planar cell polarity protein 1)
- Pthlh (parathyroid hormone-like peptide)
- Rbl1 (RB transcriptional corepressor like 1)
- Sfrp4 (secreted frizzled-related protein 4)
- Thra (thyroid hormone receptor alpha)
- Tnfrsf11a (tumor necrosis factor receptor superfamily, member 11a, NFKB activator)
- Tnfrsf11b (tumor necrosis factor receptor superfamily, member 11b (osteoprotegerin))
- Tnfsf11 (tumor necrosis factor (ligand) superfamily, member 11)

Gene set: MP:0008151 increased diameter of long bones
